microRNA set: positive regulation of phospholipid scramblase activity (GO:1900163)
Species: Mus musculus
Database: miEAA, GO Annotations indirect mature

microRNAs (20):
- mmu-miR-466d-3p
- mmu-miR-466a-3p
- mmu-miR-329-3p
- mmu-miR-297b-3p
- mmu-miR-466e-3p
- mmu-miR-511-3p
- mmu-miR-362-3p
- mmu-miR-466a-5p
- mmu-miR-466i-3p
- mmu-miR-1198-5p
- mmu-miR-1187
- mmu-miR-467g
- mmu-miR-466i-5p
- mmu-miR-466e-5p
- mmu-miR-669f-3p
- mmu-miR-466p-5p
- mmu-miR-466l-5p
- mmu-miR-467f
- mmu-miR-466k
- mmu-miR-466d-5p
